Gene list: TG(20:3(5Z,8Z,11Z)/20:3(5Z,8Z,11Z)/22:5(7Z,10Z,13Z,16Z,19Z))
Species: Homo sapiens
Database: Harmonizome dataset HMDB Metabolites of Enzymes
Link: http://www.hmdb.ca/metabolites/HMDB51100
Set type: metabolite
Association: protein-metabolite associations by manual literature curation
Measurement: association by literature curation

Genes (34):
APOA1, APOA4, APOA5, APOB, APOC3, APOE, CD36, CEL, CES1, CETP, CPT1A, CPT1B, CPT2, DGAT1, DGAT2, LIPA, LIPC, LIPE, LIPF, LIPG, LPL, MGLL, MOGAT1, MOGAT2, MOGAT3,
MTTP, P4HB, PLB1, PNLIP, PNLIPRP1, PNLIPRP2, PNPLA3, PNPLA4, SLC27A1
